Organism: Mus musculus
Source: MSigDB 2026.2.Mm, Mammalian Phenotype Ontology

Members (113):
- Gk5 (glycerol kinase 5)
- Jak1 (Janus kinase 1)
- Ahr (aryl-hydrocarbon receptor)
- Sptbn1 (spectrin beta, non-erythrocytic 1)
- Apoe (apolipoprotein E)
- Ppp2r5a (protein phosphatase 2, regulatory subunit B', alpha)
- Vdr (vitamin D (1,25-dihydroxyvitamin D3) receptor)
- Prkn (parkin RBR E3 ubiquitin protein ligase)
- Sufu (SUFU negative regulator of hedgehog signaling)
- Aqp2 (aquaporin 2)
- Fa2h (fatty acid 2-hydroxylase)
- Barx2 (BarH-like homeobox 2)
- Ldlr (low density lipoprotein receptor)
- Otc (ornithine transcarbamylase)
- Polg (polymerase (DNA directed), gamma)
- Egfr (epidermal growth factor receptor)
- Cchcr1 (coiled-coil alpha-helical rod protein 1)
- Krt17 (keratin 17)
- Vldlr (very low density lipoprotein receptor)
- Hr (Hr, lysine demethylase and nuclear receptor corepressor)
- Slc30a4 (solute carrier family 30 (zinc transporter), member 4)
- Zdhhc13 (zinc finger, DHHC domain containing 13)
- Dsg4 (desmoglein 4)
- Psmb10 (proteasome (prosome, macropain) subunit, beta type 10)
- Gata3 (GATA binding protein 3)
- Zfp462 (zinc finger protein 462)
- Ctnnb1 (catenin beta 1)
- Sox21 (SRY (sex determining region Y)-box 21)
- Nfkbiz (nuclear factor of kappa light polypeptide gene enhancer in B cells inhibitor, zeta)
- Ebp (EBP cholestenol delta-isomerase)
- Far2 (fatty acyl CoA reductase 2)
- Krt71 (keratin 71)
- Pkp3 (plakophilin 3)
- Dgat1 (diacylglycerol O-acyltransferase 1)
- Tmprss6 (transmembrane serine protease 6)
- Ndufs4 (NADH:ubiquinone oxidoreductase core subunit S4)
- Scd1 (stearoyl-Coenzyme A desaturase 1)
- Scg5 (secretogranin V)
- Pts (6-pyruvoyl-tetrahydropterin synthase)
- Ercc2 (excision repair cross-complementing rodent repair deficiency, complementation group 2)
- Hoxc13 (homeobox C13)
- Nsdhl (NAD(P) dependent steroid dehydrogenase-like)
- Pbx4 (pre B cell leukemia homeobox 4)
- Rhbdf2 (rhomboid 5 homolog 2)
- Mpzl3 (myelin protein zero-like 3)
- Dst (dystonin)
- Kl (klotho)
- St14 (suppression of tumorigenicity 14 (colon carcinoma))
- Acp2 (acid phosphatase 2, lysosomal)
- Rgn (regucalcin)
- Plcd1 (phospholipase C, delta 1)
- Cdsn (corneodesmosin)
- Efemp2 (epidermal growth factor-containing fibulin-like extracellular matrix protein 2)
- Sox18 (SRY (sex determining region Y)-box 18)
- Tnf (tumor necrosis factor)
- Zmpste24 (zinc metallopeptidase, STE24)
- Gsdma3 (gasdermin A3)
- Lmna (lamin A)
- Trp63 (transformation related protein 63)
- Zfp36 (zinc finger protein 36)
- Scarf1 (scavenger receptor class F, member 1)
- Timm23 (translocase of inner mitochondrial membrane 23)
- Itgb2 (integrin beta 2)
- Sgk3 (serum/glucocorticoid regulated kinase 3)
- Lef1 (lymphoid enhancer binding factor 1)
- Lrig1 (leucine-rich repeats and immunoglobulin-like domains 1)
- Cers4 (ceramide synthase 4)
- Twist2 (twist basic helix-loop-helix transcription factor 2)
- Orai1 (ORAI calcium release-activated calcium modulator 1)
- Ttc7 (tetratricopeptide repeat domain 7)
- Btd (biotinidase)
- Tal1 (T cell acute lymphocytic leukemia 1)
- Aars1 (alanyl-tRNA synthetase 1)
- Rxra (retinoid X receptor alpha)
- Dsg3 (desmoglein 3)
- Itgb6 (integrin beta 6)
- Fhit (fragile histidine triad gene)
- Ctse (cathepsin E)
- Diaph1 (diaphanous related formin 1)
- Ten1 (TEN1 telomerase capping complex subunit)
- Alx4 (aristaless-like homeobox 4)
- Relb (Relb proto-oncogene, NFKB subunit)
- Grhl1 (grainyhead like transcription factor 1)
- Nsun2 (NOL1/NOP2/Sun domain family member 2)
- Hells (helicase, lymphoid specific)
- Ass1 (argininosuccinate synthetase 1)
- Rps9 (ribosomal protein S9)
- Tmem79 (transmembrane protein 79)
- Kit (Kit proto-oncogene receptor tyrosine kinase)
- Lncpint (long non-protein coding RNA, Trp53 induced transcript)
- Porcn (porcupine O-acyltransferase)
- Ksr1 (kinase suppressor of ras 1)
- Msx2 (msh homeobox 2)
- Gt(ROSA)26Sor (gene trap ROSA 26, Philippe Soriano)
- Slitrk5 (SLIT and NTRK-like family, member 5)
- Aifm1 (apoptosis-inducing factor, mitochondrion-associated 1)
- Rassf9 (Ras association (RalGDS/AF-6) domain family (N-terminal) member 9)
- Ptch2 (patched 2)
- Dsc1 (desmocollin 1)
- Traf6 (TNF receptor-associated factor 6)
- Terc (telomerase RNA component)
- Cnr2 (cannabinoid receptor 2)
- Cd44 (CD44 antigen)
- Recql4 (RecQ protein-like 4)
- Ids (iduronate 2-sulfatase)
- Rag2 (recombination activating gene 2)
- Ctsl (cathepsin L)
- Lrrk2 (leucine-rich repeat kinase 2)
- Sharpin (SHANK-associated RH domain interacting protein)
- Cux1 (cut-like homeobox 1)
- Acer1 (alkaline ceramidase 1)
- Foxp3 (forkhead box P3)
- Shh (sonic hedgehog signaling molecule)

Gene set: MP_ALOPECIA
absence of hair due to loss of hair; not in reference to primary genetic hairlessness but may be due to dietary, stress or secondary to immune condition
Exact source: MP:0000414
